mitotic spindle pole body insertion into the nuclear envelope
Candidozyma auris, Gene Ontology annotations

A process in which the duplicated mitotic spindle pole body is inserted into a fenestra which opens in the nuclear envelope in early mitosis, and is subsequently tethered to the membrane.

Identifier: GO:0140480
Synonyms: establishment of spindle pole body localisation in nuclear envelope; establishment of spindle pole body localization in nuclear envelope; establishment of spindle pole body localization to nuclear envelope
Parent terms: is a mitotic spindle pole body localization
Aspect: biological process
Evidence codes: IEA electronic annotation

Genes annotated directly (1):
- B9J08_003360: acts upstream of or within, IEA
